Organism: Homo sapiens
Source: miEAA, miRPathDB GO Biological process mature

microRNAs (2):
- hsa-miR-181a-5p
- hsa-miR-9-5p

microRNA set: angiogenesis involved in coronary vascular morphogenesis
